Organism: Homo sapiens
Source: Harmonizome dataset HMDB Metabolites of Enzymes
Set type: metabolite
Association: protein-metabolite associations by manual literature curation
Measurement: association by literature curation

Genes (34):
SLC27A1, PNPLA3, CD36, PNLIPRP2, DGAT2, PLB1, CPT1A, CEL, MOGAT2, DGAT1, APOE, CES1, MGLL, CETP, APOC3, APOA4, CPT1B, APOA5, P4HB, PNLIPRP1, APOB, LPL, MOGAT1, LIPC, LIPG,
LIPF, MOGAT3, PNLIP, LIPE, CPT2, LIPA, MTTP, PNPLA4, APOA1

Gene set: TG(24:1(15Z)/20:4(8Z,11Z,14Z,17Z)/22:4(7Z,10Z,13Z,16Z))
Link: http://www.hmdb.ca/metabolites/HMDB52324
